Set: Embryo Death
Species: Homo sapiens
Database: Harmonizome dataset DisGeNET Gene-Phenotype Associations
Link: https://www.disgenet.org/browser/0/1/0/C0752350
Set type: phenotype
Association: gene-phenotype associations curated from genetic association studies
Measurement: genetic association by data aggregation from genome-wide association and other genetic association studies

Genes (7):
GPX4, GRK2, LCMT1, LIF, PARG, SLC31A1, UBE2N
